Relations of Homo sapiens P3H1 in MSigDB transcription factor motif sets, through Pathway Commons

P3H1 has its expression controlled by ELK1; SP1.